microRNA set: neural crest cell differentiation
Species: Homo sapiens
Database: miEAA, miRPathDB GO Biological process mature

microRNAs (16):
hsa-miR-206 hsa-miR-214-3p hsa-miR-138-5p hsa-miR-203a-3p hsa-miR-181a-5p hsa-miR-1294 hsa-miR-200c-3p hsa-miR-199a-5p hsa-miR-34a-5p hsa-miR-378a-3p hsa-miR-451a hsa-miR-4782-3p hsa-miR-9-3p hsa-miR-1-3p hsa-miR-218-5p hsa-miR-145-5p
